dTDP-glucose 4,6-dehydratase activity
Gallus gallus, Gene Ontology annotations

Catalysis of the reaction: dTDP-glucose = dTDP-4-dehydro-6-deoxy-alpha-D-glucose + H2O.

Identifier: GO:0008460
Parent terms: is a hydro-lyase activity
Aspect: molecular function
Evidence codes: IBA biological aspect of ancestor; IEA electronic annotation

Genes annotated directly (1):
- TGDS (TDP-glucose 4,6-dehydratase): enables, IEA; IBA
